GO term: thromboxane A2 receptor binding
Species: Rattus norvegicus
Database: Gene Ontology annotations
Description: Binding to a thromboxane A2 receptor.
Identifier: GO:0031870
Synonyms: prostanoid TP receptor binding
Parent terms: is a prostanoid receptor binding
Aspect: molecular function
Evidence codes: ISO sequence orthology

Genes annotated directly (1):
- Rpgrip1l (Rpgrip1-like): enables, ISO
